Gene list: ZNF644
Species: Homo sapiens
Database: Enrichr library BioPlex 2017
Set type: proteins that physically interact with the named protein or belong to its complex
Resource: http://bioplex.hms.harvard.edu/

Genes (23):
IL17RA, MINDY3, XAGE3, RPL18, SUV39H1, ZNF324B, SIRT6, L3MBTL1, CDC16, FBL, ZNF462, ZNF223, MIER2, LZTS2, RPL28, SUV39H2, F9, SKAP1, PPAN, PCGF6, APOBEC3D, NCAPH2, XAGE2
